Organism: Drosophila melanogaster
Source: Gene Ontology annotations
Aspect: biological process
Further genes annotated only to more specific terms: 441
Evidence codes: IEP expression pattern; IMP mutant phenotype; TAS traceable author statement

Genes annotated directly (36):
- usp (ultraspiracle): involved in, IMP PMID:23211750
- Pi3K92E (Phosphatidylinositol 3-kinase 92E): involved in, IMP PMID:16182527
- Ance (Angiotensin converting enzyme): involved in, IEP PMID:12093364
- EcR (Ecdysone receptor): involved in, IMP PMID:10851134
- Eig71Ec (Ecdysone-induced gene 71Ec): involved in, IEP PMID:8568884
- Asciz (ASCIZ zinc finger protein): involved in, IMP PMID:27861562
- tor (torso): involved in, IMP PMID:19965758
- Chro (Chromator): involved in, IMP PMID:17540360
- Ptth (Prothoracicotropic hormone): involved in, IMP PMID:19965758
- Raf (Raf oncogene): involved in, IMP PMID:19965758
- rl (rolled): involved in, IMP PMID:19965758
- Kr-h1 (Kruppel homolog 1): involved in, IMP PMID:10772791
- EbpIII (Ejaculatory bulb protein III): involved in, IEP PMID:12899697
- Sox14 (Sox box protein 14): involved in, IMP PMID:20803583
- east (enhanced adult sensory threshold): involved in, IMP PMID:17540360
- mir-let7 (let-7): involved in, IEP PMID:11900466
- Cyp18a1 (Cytochrome P450 18a1): involved in, IMP PMID:21145504
- Eip63E (Ecdysone-induced protein 63E): involved in, IMP PMID:10772789
- crc (cryptocephal): involved in, IMP PMID:10924469
- Eig71Ej (Eig71Ej): involved in, IEP PMID:8568884
- Pten (Phosphatase and tensin homolog): involved in, IMP PMID:16182527
- Ras85D (Ras oncogene at 85D): involved in, IMP PMID:19965758
- Eig71Ea (Ecdysone-induced gene 71Ea): involved in, IEP PMID:8568884
- jar (jaguar): involved in, IMP PMID:10523504
- shep (alan shepard): involved in, IMP PMID:24931409
- tin (tinman): involved in, TAS PMID:12027431
- nvd (neverland): involved in, IMP PMID:16763204
- Eig71Eh (Eig71Eh): involved in, IEP PMID:8568884
- fon (fondue): involved in, IMP PMID:16690050
- Eig71Ek (Eig71Ek): involved in, IEP PMID:8568884
- Eig71Ei (Eig71Ei): involved in, IEP PMID:8568884
- Dronc (Death regulator Nedd2-like caspase): involved in, TAS PMID:11139276
- Hr3 (Hormone receptor 3): involved in, TAS PMID:11703937
- ftz-f1 (ftz transcription factor 1): involved in, TAS PMID:11703937; IMP PMID:21145504
- Phk-3 (Pherokine 3): involved in, IEP PMID:12899697
- dare (defective in the avoidance of repellents): involved in, IMP PMID:10498693

GO term: metamorphosis
A biological process in which an animal physically develops after birth or hatching, involving a conspicuous and relatively abrupt change in the animal's form or structure. Examples include the change from tadpole to frog, and the change from larva to adult. An example of this is found in Drosophila melanogaster.
Identifier: GO:0007552
Parent terms: is a multicellular organism development; is a animal gross anatomical part developmental process
Child terms with annotated genes: imaginal disc morphogenesis (415); larval midgut histolysis (28); salivary gland histolysis (11)
